Organism: Mus musculus (genes given as human orthologs)
Source: Harmonizome dataset MPO Gene-Phenotype Associations
Set type: phenotype
Association: gene-phenotype associations from phenotyping studies of knockout mice
Measurement: association by various assays depending on phenotype

Genes (98):
- ABCB11 (ATP binding cassette subfamily B member 11)
- ACACB (acetyl-CoA carboxylase beta)
- ACADVL (acyl-CoA dehydrogenase very long chain)
- ACTA1 (actin alpha 1, skeletal muscle)
- ADCYAP1 (adenylate cyclase activating polypeptide 1)
- ADRA1B (adrenoceptor alpha 1B)
- AFP (alpha fetoprotein)
- ATXN2 (ataxin 2)
- BCS1L (BCS1 ubiquinol-cytochrome c reductase complex chaperone)
- CALR (calreticulin)
- CAV1 (caveolin 1)
- CD36 (CD36 molecule (CD36 blood group))
- CEACAM1 (CEA cell adhesion molecule 1)
- CEBPA (CCAAT enhancer binding protein alpha)
- CEBPB (CCAAT enhancer binding protein beta)
- CKM (creatine kinase, M-type)
- CREBBP (CREB binding lysine acetyltransferase)
- CRTC2 (CREB regulated transcription coactivator 2)
- CTHRC1 (collagen triple helix repeat containing 1)
- CXADR (CXADR cell adhesion molecule)
- DGAT2 (diacylglycerol O-acyltransferase 2)
- DNAJC15 (DnaJ heat shock protein family (Hsp40) member C15)
- EIF2AK3 (eukaryotic translation initiation factor 2 alpha kinase 3)
- EPM2A (EPM2A glucan phosphatase, laforin)
- EPM2AIP1 (EPM2A interacting protein 1)
- FABP3 (fatty acid binding protein 3)
- FGF21 (fibroblast growth factor 21)
- FNIP1 (folliculin interacting protein 1)
- FOXO1 (forkhead box O1)
- FSTL1 (follistatin like 1)
- FSTL3 (follistatin like 3)
- G6PC1 (glucose-6-phosphatase catalytic subunit 1)
- GAA (alpha glucosidase)
- GBE1 (1,4-alpha-glucan branching enzyme 1)
- GCK (glucokinase)
- GCKR (glucokinase regulator)
- GJB1 (gap junction protein beta 1)
- GNMT (glycine N-methyltransferase)
- GRB10 (growth factor receptor bound protein 10)
- GSK3A (glycogen synthase kinase 3 alpha)
- GSK3B (glycogen synthase kinase 3 beta)
- GYS1 (glycogen synthase 1)
- GYS2 (glycogen synthase 2)
- H6PD (hexose-6-phosphate dehydrogenase/glucose 1-dehydrogenase)
- HIF1A (hypoxia inducible factor 1 subunit alpha)
- HMGB1 (high mobility group box 1)
- HSD11B1 (hydroxysteroid 11-beta dehydrogenase 1)
- IL6ST (interleukin 6 cytokine family signal transducer)
- INPPL1 (inositol polyphosphate phosphatase like 1)
- INSR (insulin receptor)
- IRS2 (insulin receptor substrate 2)
- KLF15 (KLF transcription factor 15)
- LEPR (leptin receptor)
- LIFR (LIF receptor subunit alpha)
- LIPE (lipase E, hormone sensitive type)
- LPIN1 (lipin 1)
- MAN2C1 (mannosidase alpha class 2C member 1)
- MARK3 (microtubule affinity regulating kinase 3)
- MGAM (maltase-glucoamylase)
- MIR122 (microRNA 122)
- MLXIPL (MLX interacting protein like)
- NCOA3 (nuclear receptor coactivator 3)
- NCOR1 (nuclear receptor corepressor 1)
- NHLRC1 (NHL repeat containing E3 ubiquitin protein ligase 1)
- NPY1R (neuropeptide Y receptor Y1)
- NR1H2 (nuclear receptor subfamily 1 group H member 2)
- OPA3 (outer mitochondrial membrane lipid metabolism regulator OPA3)
- OSMR (oncostatin M receptor)
- PCCA (propionyl-CoA carboxylase subunit alpha)
- PCK1 (phosphoenolpyruvate carboxykinase 1)
- PDK4 (pyruvate dehydrogenase kinase 4)
- PEX11B (peroxisomal biogenesis factor 11 beta)
- PFKM (phosphofructokinase, muscle)
- PHKA1 (phosphorylase kinase regulatory subunit alpha 1)
- PHOX2A (paired like homeobox 2A)
- PIK3CB (phosphatidylinositol-4,5-bisphosphate 3-kinase catalytic subunit beta)
- PITPNA (phosphatidylinositol transfer protein alpha)
- PLAU (plasminogen activator, urokinase)
- PNPLA2 (patatin like domain 2, triacylglycerol lipase)
- PPARA (peroxisome proliferator activated receptor alpha)
- PPP1R3A (protein phosphatase 1 regulatory subunit 3A)
- PPP1R3C (protein phosphatase 1 regulatory subunit 3C)
- PRKAA2 (protein kinase AMP-activated catalytic subunit alpha 2)
- PRKAB2 (protein kinase AMP-activated non-catalytic subunit beta 2)
- PRKAG3 (protein kinase AMP-activated non-catalytic subunit gamma 3)
- RPS6KA3 (ribosomal protein S6 kinase A3)
- RRAGA (Ras related GTP binding A)
- SAMD4A (sterile alpha motif domain containing 4A)
- SC5D (sterol-C5-desaturase)
- SCG5 (secretogranin V)
- SLC2A4 (solute carrier family 2 member 4)
- SLC37A4 (solute carrier family 37 member 4)
- STK40 (serine/threonine kinase 40)
- TBC1D4 (TBC1 domain family member 4)
- TUB (TUB bipartite transcription factor)
- TWIST2 (twist family bHLH transcription factor 2)
- WHRN (whirlin)
- ZBTB20 (zinc finger and BTB domain containing 20)

Gene set: abnormal glycogen homeostasis
anomaly in the processes involved in the maintenance of an internal equilibrium of glycogen, a readily converted carbohydrate reserve found in most tissues of the body, especially liver and muscle (Mammalian Phenotype Ontology, MP_0005438)
Link: http://www.informatics.jax.org/searches/Phat.cgi?id=MP:0005438
